Organism: Homo sapiens
Source: Enrichr library PFOCR Pathways 2023
Set type: genes read from a pathway figure of a published paper
Resource: https://pfocr.wikipathways.org/

Genes (11):
APC BAD CDH1 EGFR FOS GRB2 LRP5 LRP6 MMP2 MMP9 PTEN

Gene list: PMC4606174 F2
Study: PMC4606174
